# RP11-164J13.1

Organism: Homo sapiens
Source: miEAA, NPInter mature

microRNAs (1):
- hsa-miR-106a-3p
